Transcription factor: DPF3 (double PHD fingers 3)
Species: Homo sapiens
Database: ChEA3 tissue library, prostate
Content: genes co-expressed with the factor in samples of this tissue

Co-expressed genes (300):
INHBB FUT8 FBN2 SEC24C SYT16 DCAF4 COL13A1 RPE65 SAR1A FZD8 VCL RNF182 POLR3A CAMK2G FOXA2 NRP1 NTSR1 ASAP1 IGF2BP2 OXTR DNAJC9 IQCJ SIPA1L1 ABLIM3 PODXL
VTI1B APOBEC3C ECD EPB41L3 PSEN1 CHML PSMD4P1 RP4-742C19.12 STX1A SLC35F2 CUL2 MROH3P GBX2 SHISA3 GRPR SRGN PTK2 CLCN4 ADAM19 CSTF2T DKK1 SIRPB3P ZWINT NOG OPRL1
TNNT1 CDC27 MARK2P11 DCAF13 ZNF248 KIAA1549L NEFL ERGIC2 GALNT6 PPARG AOX1 MPRIP NDST2 PAX6 PHACTR3 ADO KRT81 PCDHA12 VEPH1 RP11-281P11.1 RAD18 SEMA7A ADGRE5 FOSL1 ZFYVE1
H2BC3 SMURF2 ANXA7 SNAPC1 DCBLD2 PDE1C CCNY POFUT4 KRTAP4-9 MTERF3 BNIP3P4 EHD1 FAM149B1 PRR11 TMEM156 SULF2 NRBF2 AP3M1 FNTB ICMT CTD-2509G16.3 DRAP1 TASOR CYRIB INSYN2B
ABI3BP SLCO4A1 TRIM9 ACTN1 MYH15 LOXL1 MANSC4 PLEC CDCP1 WNT7A GPR39 MAP4K4 MUC7 H2BC14 P2RY2 SH3BP5L NIPA1 H2BC7 DSTNP1 COL6A1 VSTM5 GPX8 CLMP CABLES2 NFE2L3
CTD-2557P19.4 CLTRN CEP170 ZFYVE26 BRMS1 SPAG9 BCAR3 ROBO4 SAMD8 COX16 PTDSS1 DUSP29 LPAR1 CA5BP1 SLC20A1 DECR1 PXDN SEMA3A CCDC9B PKIA DNAAF3 OPN3 FGF1 CDH2 H2BC18
RP11-342M3.2 ZNF251 WASHC2A EVA1A FRMD6 TOP1MT PLS3 NSFL1C CORO1C C2CD2 ARHGAP31 TRBV10-3 NES CREM COL6A2 TRBVA PIGC PLAU KRT37 FMN2 TBC1D23 INTS13 PRPF31 AC027612.6 UXS1
MAN1A1 ATG16L1 KIAA0586 CHCHD1 SLC38A12 MB21D2 SPATS2L KAT6B FABP9 CDH11 SART1 ZNF71 GORASP2 NF2 CDKN3 NGEF RTL8B CALM1 KLHL4 TRMT6 PRNP SPRED1 TRBV8-2 ITGA3 SERPINB7
TAF2 MAX NAA30 COMMD5 NME2 REXO1L2P GOSR2 BMAL2 CDC27P1 EXD2 ITGB1 EPHA2 SCN8A CTSC NIN BUB1 TGFB1 PXN CRTAP LLNLR-271C9.1 B3GALNT1 TMPRSS15 CNTNAP3 RTRAF ERCC2
NEU2 ZNF281 RASL11A AKAP12 DDRGK1 CPSF1 SUMO3 FOXL1 ATP5PF TRBJ1-2 LOXL2 NUP85 FTSJ3 MYL4 KTN1 H2BC12 BORCS8-MEF2B TRBV10-1 RAB8A FGD1 MSMP PPP6R1 MNAT1 ZFHX4 ZFP91-CNTF
CIT SEC14L1 CFAP20DC TBC1D31 ASAH2B KRTAP10-10 GGA3 ZSWIM8 INTS8 CCT4 FERMT2 SPIRE1 RASSF8 MYH16 COTL1 MGAT5 CTNNBL1 EIF3G TRBV24-1 RP11-545J16.1 SAP30BP TRBV12-4 RIN1 ADH5P3 RTEL1
SUN5 SEC13 CLOCK SNRPD1 CDC37 CLIP2 H2BC21 TRMT5 BRIP1 CTB-47B8.5 ERICH5 SH3TC2 TRBV2 RP11-373A6.1 BHLHE41 MROH4P DNAJC11 KRT75 RP11-275A14.1 H2AC12 C5orf46 VIRMA TRBV5-7 UBE2Z NDUFA11
